Organism: Candida albicans SC5314
Source: Gene Ontology annotations
Aspect: molecular function
Evidence codes: IBA biological aspect of ancestor

Genes annotated directly (1):
- PHO89 (Pho89p): enables, IBA

GO term: sodium:phosphate symporter activity
Enables the transfer of a solute or solutes from one side of a membrane to the other according to the reaction: Na+(out) + phosphate(out) = Na+(in) + phosphate(in).
Identifier: GO:0005436
Synonyms: sodium/phosphate symporter activity
Parent terms: is a phosphate transmembrane transporter activity; is a solute:sodium symporter activity
